# ChIP_HCIF1_20581084

Organism: Homo sapiens
Source: Harmonizome dataset ESCAPE Omics Signatures of Genes and Proteins for Stem Cells
Set type: PubMedID
Association: gene-PubMedID associations by PubMedID of publication reporting gene signature
Measurement: association by data aggregation

Genes (296):
ZNF729, UBE2D3, RAB29, DCUN1D2, INTS9, IFTAP, MRPL34, HARBI1, ZNF565, LSM3, ZNF286A, ABI1, CNTD1, SYT3, SUPT5H, MRPS25, UQCR10, PRCC, TIA1, PUM3, CCDC57, LCORL, ZNF2, EDEM3, C12orf43,
ILF2, CIAO2A, ACAD11, TIMM29, MRPL42, FBXW11, HMBOX1, AP2M1, KCTD5, SLC25A19, WDR27, ST3GAL2, ATPSCKMT, DNAAF10, BTBD10, RNF167, PSMF1, PRMT6, SALL4, WDR77, TNFAIP1, CDK5, FMC1, GTF2I, ZMAT5,
GRK4, PPP4R3B, MRE11, RNF44, OGFOD1, PPP2R5B, LTA4H, HSPA9, RPS6KB1, PSMC5, C6orf120, REXO4, BUB3, KIF2C, HMG20A, CLEC16A, KLHDC4, HSPA4, FBXL19, STYXL1, MRPL11, TRIM23, ARSK, CHCHD4, MRPL50,
RPL10A, SHMT2, CHCHD3, ZNF691, SLC25A11, POLR3E, PPP1R12B, KBTBD6, RBM15, GDI2, ZCCHC8, YWHAG, ZNF219, DFFB, RPS19, RPGRIP1L, PNO1, CEP170, NDUFB5, VPS50, NFKBIB, RPIA, CDK12, ALKBH8, RPL27,
PCM1, ZBTB40, C1orf159, POLRMT, NSUN3, TACC3, CYB5D1, CDC25A, CNTF, NELFA, ARF3, METTL26, UBA5, ANKRD49, SCG3, ORMDL3, RBM39, DHX33, ARHGAP1, RPP38, NUDT13, ZFYVE1, SIRT2, MOB1A, CSTF2T,
VPS25, NDC1, RPS18, MRPS14, LLGL1, SFSWAP, TMEM129, SLC9D1, ZFP82, CENPT, TACO1, ZDHHC14, SLC35B4, TIPIN, IRF3, ZNF566, ZNF263, CBX1, RRAGA, CFAP418, RPS7, QRICH1, NUDCD3, STXBP4, SMARCC2,
BRCA1, EIF4A3, BOD1, TIMM22, GSK3A, CHMP4B, ZFP91, KATNB1, NUDT21, DFFA, RALGAPB, TPTE2, NDUFA7, CCT8, PRPF31, DENR, H4C8, FTSJ3, ZNF189, MMACHC, TMEM43, LRRC41, IFT20, TFPT, BANP,
TRAPPC13, RPS27A, CSNK2B, PRRG2, KNL1, MAU2, NDUFS7, UNK, ENKD1, SUCLG1, RANGAP1, ENY2, PHB1, VTI1B, ANKFY1, ATG13, TMEM94, RPS28, GPANK1, SHARPIN, DBR1, PRMT5, RAB11A, CBR4, SPSB3,
NOP14, CIC, RPL26, HAUS6, TTC14, ASXL1, THAP11, NUBP2, ZNF444, XPC, CEP162, TMEM101, NUDCD1, ATP5PB, ACP6, SUGP1, ZNF408, RIC8B, YIPF2, KRR1, UFD1, COX11, PPP2R3C, TIMM9, PRIM1,
C2CD3, FTO, SMUG1, ABCF2, PPRC1, CANT1, RUBCN, EDRF1, GTSE1, SDCCAG8, DDX23, FAM168A, POLG, NBR1, CDCA3, GTF3C6, GFUS, MDH2, PPME1, PRPF19, GTF2H4, KBTBD7, TIAL1, DYNC1I2, MRPL47,
NOSIP, USP5, IFRD1, PEMT, BTRC, FBXO48, VPS52, CMSS1, ERH, UBR2, TSSC4, NMT1, CREBZF, CDC45, PHF12, CTU1, VRK1, BCL2L12, COPE, LSG1, FAM53C, RNASE4, TXNL4B, UQCRH, DDX49,
QTRT2, LUC7L2, MAF1, NAA38, FBXO8, PEAK1, SNX27, MZF1, TUBD1, IREB2, EML6, RPS23, RAB1B, ING3, DHX38, ACP2, ZNF689, GPR108, ELP6, CCT5, ZNF354A

Study: PMID:20581084
